MP_LEFT_ATRIAL_ISOMERISM
Mus musculus, MSigDB 2026.2.Mm, Mammalian Phenotype Ontology

anomaly in the asymmetry of the cardiac atria such that atria on both the left and right side have the morphology normally seen on the left side of the body

Exact source: MP:0008461

Members (8):
Lefty2, Lefty1, Dnah5, Tbc1d32, Rpgrip1l, Ccdc39, Invs, Dnah11
